negative regulation of antibacterial peptide production
Sus scrofa, Gene Ontology annotations

Any process that stops, prevents, or reduces the frequency, rate, or extent of antibacterial peptide production.

Identifier: GO:0002787
Synonyms: down regulation of antibacterial peptide production; down-regulation of antibacterial peptide production; downregulation of antibacterial peptide production
Parent terms: is a negative regulation of antimicrobial peptide production; is a regulation of antibacterial peptide production; is a negative regulation of defense response to bacterium
Regulates: negatively regulates antibacterial peptide production
Child terms with annotated genes: negative regulation of antibacterial peptide biosynthetic process (1)
Aspect: biological process
Evidence codes: IEA electronic annotation

Genes annotated directly (1):
- SPINK5 (serine peptidase inhibitor Kazal type 5): involved in, IEA
